# Phf14

Organism: Mus musculus
Source: miEAA, miRTarBase mature

microRNAs (11):
- mmu-miR-3086-3p
- mmu-miR-15a-5p
- mmu-miR-5098
- mmu-miR-190a-5p
- mmu-miR-1b-3p
- mmu-miR-5046
- mmu-miR-212-5p
- mmu-miR-1251-5p
- mmu-miR-296-3p
- mmu-miR-340-5p
- mmu-miR-3108-5p
